GO term: T-helper 17 cell chemotaxis
Species: Canis lupus familiaris
Database: Gene Ontology annotations
Description: The directed movement of a T-helper 17 cell in response to an external stimulus.
Identifier: GO:0035705
Synonyms: Th17 cell chemotaxis
Parent terms: is a T cell chemotaxis
Aspect: biological process
Evidence codes: IEA electronic annotation

Genes annotated directly (1):
- CCR2 (C-C motif chemokine receptor 2): involved in, IEA
